# CREB1 (cAMP responsive element binding protein 1)

Organism: Homo sapiens
Source: ChEA3 tissue library, cervix
Content: genes co-expressed with the factor in samples of this tissue

Co-expressed genes (300):
PRSS3, ZNF718, IVL, ZNF256, COCH, TUBBP5, MOCS1, NLRP3P1, ZNF702P, ZNF625, ZNF137P, MALL, AC027612.6, TMEM265, FOXA2, SCEL, CTNNBIP1, HOXA9, PCDHA12, FABP5P7, FAM91A1, FLG, ZFP90, CDC42EP3, YTHDF3,
P2RY1, MAL2, IDS, ZNF525, ZNF32, STARD5, ANKRD6, CERS6, MTURN, GJB4, ERICH2, FGF11, RP11-453E17.3, ANO1, SYNJ2BP-COX16, ZNF415, SPTLC1P1, ETNK2, PIP4P2, KIAA0040, RP11-204M4.2, SYNJ2BP, CSNK2A3, AC098826.5, SPOPL,
RP11-611L7.2, RAET1L, HOXB2, RP11-248C1.3, SAA1, EHBP1, RP11-402P6.9, MGAT2, OR1H1P, TMEM191A, ZNF845, SCN3A, NT5C1B, TTC6, OR10AB1P, RNASE4, ADIRF, RP11-1223D19.2, RP11-794P6.2, TPTE2P1, ZFP92, DPY19L4, RP11-255H23.2, MAP9, DDIT4L,
NEFL, OVOL1, TEX21P, UGT1A6, ZCCHC18, MRPS31P4, HNRNPA1P62, IQUB, CLVS2, CSNK1A1, CA3, TP53TG3D, HSD3BP5, ROCK1, STARD13, FREM1, IQSEC3, THBS4, SSPN, TBC1D14, GLUD2, SBSN, THSD7A, RAI2, RP11-611O2.3,
SCAMP1, FAM90A26, UGT2B7, LCE3D, RASA4DP, OR2C3, OR2A20P, GPN1, NCOR1P1, ZNF322, RP11-848P1.9, PRKG1, EPB41L5, CD27, FAM90A1, TRIL, XYLT1, ERLEC1P1, AC244489.1, THSD1, NPIPA8, ZNF883, REP15, AC108938.5, RPSAP41,
ASXL3, CTD-2666L21.1, RPL23AP49, PCGF3, AP003419.11, GDF7, ABCB4, BBOF1, CAMK2A, KIZ, RP11-903H12.5, PRIM2, RNF2, MFAP3L, PTCHD3P1, PABPC5, ADH1A, AC092835.2, OR10Y1P, RP11-748H22.1, ZCCHC12, IGSF22, CYP4F25P, LMOD1, AC093724.2,
RP11-211N8.3, HSD3BP4, SAA2, PABPC1P4, RP11-266K4.1, RP11-262H14.11, AMD1P1, TPTE2P5, CCDC181, FAM91A3P, CAPN3, LDB2, TRGV3, UBE2Q2P16, PTENP1, KRT2, TMEM260, OGFRL1, RP11-475I24.9, GNRHR, TEX26, SLC6A17, TSTD3P, ARSL, RP11-17M15.2,
GPR15LG, AC010547.9, PRICKLE2, RIMBP2, FXYD6, RP11-1223D19.1, EHHADH, DPYS, RP11-844P9.2, LINC03124, OR5BA1P, FIGNL2, SMIM10L2A, GRM5, UBE2L4, RP6-24A23.6, RP11-301M17.1, BMS1P12, ZNF404, ADAMTS19, TNNI3K, ADH1C, SPATA20P1, ACOT6, RP11-1277A3.2,
ACSM1, CARD11, ZNF729, WEE2, PLXNA4, EVX1, FSIP1, CKS1BP7, RP11-478C6.2, RFLNA, RP11-15H20.8, MUCL3, FMO2, LINC02881, GJA5, CILP, RP13-33H18.1, TSSK1B, MTTP, BMS1P21, RP11-522B15.6, ADAD2, TRIM26BP, GXYLT1P4, IFNWP19,
HMGN2P15, CSPG4P5, NTF3, SYT14P1, MRPL35P3, SFTA2, AC096579.13, DEFB109D, RP11-795F19.5, GUCY2C, TPBGL, RP11-182J1.14, SAA2-SAA4, CDX1, RP11-15B24.3, NCK2, SLC1A7, SPON1, GPAA1P1, DES, SCN9A, TDH, H3-7, CH17-13I23.3, SUGT1P3,
SRD5A2, APBA1, RP11-113C12.4, ENPP7P10, FKBP4P1, AC055876.1, UBE2Q2, TMC3, ACSM5, RP11-848G14.2, RP11-73B2.6, RP11-119J18.1, OR2A1, AC018735.1, RP11-815J4.6, DIRC3, SMAD1, PODN, ZNF705A, SMURF2P1, LINC00431, OR7E101P, TMEM191B, FAM187B2P, MGAM2,
FAM90A12, RP11-100G15.10, XKR7, CCDC196, AP002884.2, DEFB109A, MYCN, LGR5, RP11-553K23.2, RP11-885B4.2, GOLGA8VP, TRPV2, ENO4, RP11-369J21.13, CLDN34, HSD3B1, PGBD4P3, CFAP47, FAM90A24, GLUD1P6, ULK4P3, RP11-404P21.9, MUC22, RP11-146B14.1, PTP4A1P6
